Organism: Homo sapiens
Source: DoRothEA, low-confidence levels D and E
Confidence scale: A (highest, curated) to E (lowest, predicted from motifs or co-expression)

Confidence E, positive mode of regulation (374):
PNPLA8, ZNF768, TMEM25, EFNA4, TMEM63B, MAF1, TRIM3, DGKZ, PNPLA6, PHF13, ZNF575, SEMA6C, NEDD9, FAM117A, EHMT2, TMEM143, PINLYP, RHPN1, GDF11, CC2D1A, GAS2L1, AJUBA, C20orf96, ZNF250, MTSS2,
TIGD5, SYNGR1, KLC4, NT5C3B, CDAN1, NEK11, MRPS6, MAZ, C2orf68, CAMKK1, FOXO6, DALRD3, SCRIB, CHST12, SMARCD3, THRA, PPP1R3F, MIR1915HG, ARVCF, SMO, AHDC1, BCL7C, ZFYVE19, ZFAND2B, TUBG2,
RNASEH2C, VEGFB, CPEB1, PYROXD2, NME3, ANKRD34A, KRABD3, P4HTM, NELFB, PURG, PPM1M, PJA1, ORAI3, NTHL1, TSC2, MBOAT7, SUSD3, RNF208, SIPA1, THAP11, TCEA2, SMIM1, RBM38, KYAT1, P3H4,
CDKN2D, CHRNB1, CTBP1, C8orf82, CDPF1, SUFU, BTBD2, LDLRAP1, PLEKHH3, RNF44, RUSC1, PIAS4, ZNF362, PTOV1, SIX5, UBL4A, ZNF316, ARMCX2, ZMYM3, ADCK5, AGPAT1, ANKRD13B, SNPH, ABCD4, NXNL2,
PACSIN3, HCN3, MXD4, ACOT8, LRFN1, ZBTB12, AGAP3, CACNB3, DLG4, FBXL19, STX10, AGRN, NT5M, CCDC120, ISYNA1, NYAP1, DOK4, PPP2R5D, TSPAN9, POMT1, SLC25A23, KHK, FUZ, UNC45A, IRF2BP1,
FAM171A2, USF2, TFAP4, SHARPIN, CDCA3, NME4, PRMT2, NCKAP5L, SLC45A3, PBX2, NR2F6, CELSR2, PYGO2, TMEM121, PTDSS2, TRO, ZNF512B, AJM1, ZNF74, DTX3, TCF3, TMEM200B, ARHGAP39, SNAPC2, KLHL22,
PACS1, VAMP1, MISP3, ZNF511, PPT2, LRRC45, DCAKD, MAP4K2, ADGRL1, PIP4K2B, INPPL1, KLHDC8B, SAMD10, FAM89B, MYPOP, KIFC2, PLD6, GAMT, CA11, RAB3A, GTPBP3, MYG1, NAB2, HDAC1, ZNF862,
ZNF775, SAMD1, ZNF581, XYLT2, PRRT3, ABCA2, PLXNA3, PRR12, MRGBP, RARG, RCCD1, ZNF174, VPS26B, GTPBP4, MED25, LIN7B, KIAA1755, HDAC10, SMIM10L2A, PRELID3A, EEIG1, FANCG, NYNRIN, FBXO17, CASKIN1,
CCDC28B, C1orf56, PPP1R16A, PRRT1, MED22, SERGEF, RCOR2, CLIP2, DBP, PHETA1, FGD1, UNC119, GIT1, PRKAR1B, CCDC24, B4GALNT4, PDE4A, KCTD17, NAT14, ANKRD54, KCTD2, CCDC106, TMEM240, AP1G2, CNPY4,
EPHB3, HMG20B, DYRK1B, SELENOW, SLC27A1, PAGR1, ZNF607, ABHD8, FCSK, TMEM134, LPCAT4, CDIP1, TMEM185A, ZFTRAF1, TFEB, SLC5A3, LZTS3, PRPF40B, SH2B1, SLC2A4RG, GPR137, VPS37D, TNK2, NDFIP2, PELI3,
ZNF219, DDX21, MAP3K10, AREG, ENTREP3, TPRN, CARHSP1, PAK4, RHBDL1, SIRT4, SLC4A2, UBTF, DNMT3A, SALL2, FKBP8, TONSL, CCDC102A, RITA1, DVL2, ZMYND10, TAB1, NPRL2, STX1A, NICN1, ZNF71,
PLXNB2, STK32C, SAC3D1, ARL10, PKN1, FZD2, C11orf68, TRIM45, FBXO44, PAQR7, TMCC2, MVB12B, LLGL1, MEN1, PLEKHB1, NAMPT, C19orf44, WDR6, ARMCX6, CEP250, ACBD4, NISCH, MAMSTR, TGIF2, LTBP3,
AKAP13, SSH3, HSD11B1L, BORCS6, USP21, CEP19, GPRASP3, THAP3, ZNF835, PRXL2B, SYNGAP1, LRSAM1, MARCHF9, BCORL1, KLF9, SLC25A42, LZTS2, ACAP3, ARHGAP33, PCSK4, ANO8, ROGDI, PPP1R3G, SEMA4G, SKIDA1,
MIB2, REPIN1, HSD17B1, PPP1R26, SLC22A17, MYL6B, ZNF444, PARP16, TMEM94, MOSPD3, KNDC1, GALT, SIRT2, CNOT3, AGFG1, TSC22D4, PRICKLE4, PLPP7, C1orf35, PRR19, ERRFI1, HGFAC, ZSWIM9, TAOK2, TNRC18,
TBKBP1, THAP8, STX12, FIZ1, RANBP3, HDAC11, SPINDOC, ZFTA, AKT2, PACS2, C3orf18, ZNF48, PSRC1, ZNF318, MMP11, LDB1, CUEDC1, INF2, MEX3D, PTCH2, MRPL43, IQSEC2, USP35, LRRC20

Transcription factor: SOX12 (SRY-box transcription factor 12)
